Disease: anemia
Species: Homo sapiens
Database: Alliance of Genome Resources disease annotations
Description: A hematopoietic system disease that is characterized by a decrease in the normal number of red blood cells.
Identifier: DOID:2355
Synonyms: anaemia; anemias
Parent terms: is a hematopoietic system disease
Child terms with annotated genes: autosomal dominant tubulointerstitial kidney disease 4 (1); X-linked dyserythropoietic anemia (1); neonatal anemia (1); microcytic anemia (71); hypochromic anemia (25); pancytopenia (6); folic acid deficiency anemia (5); macrocytic anemia (13); normocytic anemia (214); pyridoxine deficiency anemia (1); Refractory Anemia (12)
Evidence codes: IAGP association of genotype and phenotype; IDA direct assay; IEA electronic annotation; IEP expression pattern; IMP mutant phenotype

Associated genes (58):
- ACE (angiotensin I converting enzyme): implicated, IAGP PMID:18156303; IMP PMID:23141116
- ALAD (aminolevulinate dehydratase): implicated via orthology, IEA based on Alad (Rno)
- ALAS2 (5'-aminolevulinate synthase 2): marker via orthology, IEA based on Alas2 (Rno)
- ANK1 (ankyrin 1): implicated, IAGP PMID:11372755
- APC (APC regulator of Wnt signaling pathway): implicated via orthology, IEA based on Apc (Rno)
- BIRC5 (baculoviral IAP repeat containing 5): marker, IEP PMID:18426652
- BMP6 (bone morphogenetic protein 6): marker via orthology, IEA based on Bmp6 (Rno)
- C3 (complement C3): marker, IEP PMID:9741227
- CFB (complement factor B): marker, IEP PMID:9741227
- EPHX1 (epoxide hydrolase 1): implicated, IAGP PMID:24533712
- EPO (erythropoietin): marker, IEP PMID:15855576; IEP PMID:16681558
- EPOR (erythropoietin receptor): implicated, IDA PMID:23080113
- ERCC1 (ERCC excision repair 1, endonuclease non-catalytic subunit): implicated, IAGP PMID:25881102
- FCGR3A (Fc gamma receptor IIIa): marker, IEP PMID:20231419 | implicated, IAGP PMID:23045477
- FLT3LG (fms related receptor tyrosine kinase 3 ligand): marker, IEP PMID:10214861
- G6PD (glucose-6-phosphate dehydrogenase): implicated, IDA PMID:25261071; IAGP PMID:24934404; IAGP PMID:25940869
- GDF15 (growth differentiation factor 15): marker, IEP PMID:25052873
- GH1 (growth hormone 1): implicated, IDA PMID:11895216
- GPX1 (glutathione peroxidase 1): implicated, IDA PMID:8939405 | implicated via orthology, IEA based on Gpx1 (Rno)
- GSTM1 (glutathione S-transferase mu 1): implicated, IAGP PMID:23812950
- GSTT1 (glutathione S-transferase theta 1): marker, IEP PMID:19096080 | implicated, IAGP PMID:23812950
- HAMP (hepcidin antimicrobial peptide): marker, IEP PMID:25052873; IEP PMID:22689680 | implicated via orthology, IEA based on Hamp (Rno)
- HBB (hemoglobin subunit beta): marker via orthology, IEA based on Hbb-b1 (Rno)
- HBD (hemoglobin subunit delta): marker via orthology, IEA based on Hbb-b1 (Rno)
- HFE (homeostatic iron regulator): implicated, IAGP PMID:17654685
- HK1 (hexokinase 1): implicated, IAGP PMID:19651813
- IFNL3 (interferon lambda 3): implicated, IAGP PMID:26933517
- IFNL4 (interferon lambda 4 (gene/pseudogene)): implicated, IAGP PMID:26933517
- IL10 (interleukin 10): marker, IEP PMID:9635949
- IL1B (interleukin 1 beta): marker, IEP PMID:3264697
- IREB2 (iron responsive element binding protein 2): implicated via orthology, IEA based on Ireb2 (Rno)
- ITPA (inosine triphosphatase): implicated, IAGP PMID:26154744; IAGP PMID:22571903
- MPIG6B (megakaryocyte and platelet inhibitory receptor G6b): implicated, IAGP
- MTHFR (methylenetetrahydrofolate reductase): implicated, IAGP PMID:25007187
- PKHD1 (PKHD1 ciliary IPT domain containing fibrocystin/polyductin): implicated via orthology, IEA based on Pkhd1 (Rno)
- PON1 (paraoxonase 1): implicated, IDA PMID:17324148 | marker, IEP PMID:18423402
- RBSN (rabenosyn, RAB effector): implicated, IAGP
- RPS14 (ribosomal protein S14): implicated via orthology, IEA based on rps14 (Dre)
- SLC11A2 (solute carrier family 11 member 2): implicated, IAGP PMID:17510944
- SLC4A1 (solute carrier family 4 member 1 (Diego blood group)): implicated, IAGP PMID:16960783 | implicated via orthology, IEA based on BOR1 (Sce)
- SLC4A10 (solute carrier family 4 member 10): implicated via orthology, IEA based on BOR1 (Sce)
- SLC4A11 (solute carrier family 4 member 11): implicated via orthology, IEA based on BOR1 (Sce)
- SLC4A2 (solute carrier family 4 member 2): implicated via orthology, IEA based on BOR1 (Sce)
- SLC4A3 (solute carrier family 4 member 3): implicated via orthology, IEA based on BOR1 (Sce)
- SLC4A4 (solute carrier family 4 member 4): implicated via orthology, IEA based on BOR1 (Sce)
- SLC4A5 (solute carrier family 4 member 5): implicated via orthology, IEA based on BOR1 (Sce)
- SLC4A7 (solute carrier family 4 member 7): implicated via orthology, IEA based on BOR1 (Sce)
- SLC4A8 (solute carrier family 4 member 8): implicated via orthology, IEA based on BOR1 (Sce)
- SLC4A9 (solute carrier family 4 member 9): implicated via orthology, IEA based on BOR1 (Sce)
- TCN2 (transcobalamin 2): marker, IEP PMID:1059479
- TERT (telomerase reverse transcriptase): marker, IEP PMID:18426652
- TET2 (tet methylcytosine dioxygenase 2): marker, IEP PMID:25200248
- TF (transferrin): marker via orthology, IEA based on Tf (Rno) | implicated, IDA PMID:23680589
- TLR9 (toll like receptor 9): implicated, IAGP PMID:23045477
- TNF (tumor necrosis factor): marker, IEP PMID:2324681; IEP PMID:14613268
- TNFRSF1A (TNF receptor superfamily member 1A): marker, IEP PMID:14613268
- VCAM1 (vascular cell adhesion molecule 1): marker, IEP PMID:18974656
- YBX1 (Y-box binding protein 1): marker, IEP PMID:14604279

Shown not to apply (1):
- HFE : not implicated, IAGP PMID:17654685

Further genes annotated to more specific terms (212):
CD40LG, TRNT1, GATA1, HP, RPL35A, RPS29, ERCC4, AK1, CFI, RPS24, RPS10, SLC40A1, THPO, SLC46A1, MTRR, RAD51C, ADD2, TGFB1, GFI1B, ADAMTS13, DHX58, CD59, USP1, RFWD3, RPSA2,
XRCC2, CD86, IL1RN, RPS27, CYP2C19, CYB5A, RPS28, AMN, CTLA4, CYB5R1, CCL2, PIGT, RPL15, ALB, CYB5R2, MX1, RPL26, FAAP100, GPI, DHFR, SPTB, IL33R, TMPRSS6, HBG1, PUS1,
TBXAS1, RPSA, GCH1, KCNN4, C1GALT1C1, IFIH1, APP, COL1A1, CD46, PGF, RPL27, GCLC, EPB42, YARS2, NPPB, RPS15A, FANCA, TSLP, EPHB4, ABCB7, REN, THBD, APOE, AMMECR1, CD36,
HBA2, A2M, TSR2, CALR, KLF1, IL6, IFNG, FANCL, CFH, GLRX5, FANCE, RIGI, BRCA2, EPB41, RACGAP1, PLA2G7, LPIN2, RPS19, CTTN, FANCM, UBE2T, CRP, RPS20, ABO, MAD2L2,
RPL35, NOS3, RAD51, KIF23, ACKR1, NBN, FCGR2A, PALB2, HBG2, MTHFD1, HSPA9, FANCD2, DKC1, LARS2, RPL18, HMBS, HLA-DQA1, SLX1B, HBE1, RPL11, HBA1, CFHR1, HEATR3, SLC19A1, SPTA1,
RHCE, ATP11C, SLX1A, PRF1, GATA2, HSCB, MBL2, SLC19A2, FLVCR1, NT5C3A, DIAPH3, RPL8, BCL11A, PECAM1, MB, VEGFA, ATP7A, CXCR4, C1QA, HLA-DRB1, CDAN1, RPS26, F2, FANCI, MX2,
HLA-DQB1, DNASE2, MDFIC, BRIP1, CBLIF, SLC19A3, AHCY, SEC23A, SLC11A1, RPS26P11, FANCG, ATRX, NUDT15, SFTPA1, HMOX1, SEC23B, RPS7, PLAT, CDIN1, TPI1, RASA3, CYB5R3, INS, FAS, FANCC,
IL1A, LBR, F3, C5, RHAG, RPL5, GSR, GSS, FANCF, MAN2A1, PIEZO2, GP1BA, IGFBP3, CFHR3, KIT, ITGA2, KAT5, PKLR, PGK1, HBS1L, TFRC, BRCA1, RPS17, SLC25A38, IGF1,
FANCB, PIEZO1, APOB, DNM2, FAN1, FN1, PIGA, CST3, ANAPC2, SLX4, SBDS, PPP1R15A
